Compounds and their targets, DGIdb
Organism: Homo sapiens

GEMIFLOXACIN MESYLATE: CCL18 (inhibitor; ChEMBL)
BESIFLOXACIN HYDROCHLORIDE: CCL18 (inhibitor; ChEMBL)
ALATROFLOXACIN MESYLATE: CCL18 (inhibitor; ChEMBL)
FINAFLOXACIN: CCL18 (inhibitor; ChEMBL)
OZENOXACIN: CCL18 (inhibitor; ChEMBL)
CIPROFLOXACIN HYDROCHLORIDE: CCL18 (inhibitor; ChEMBL)
ACORAFLOXACIN: CCL18 (inhibitor; ChEMBL)
NEMONOXACIN: CCL18 (inhibitor; ChEMBL); LINC00273 (TTD)
BINDARIT: CCL2 (TTD); FABP4 (inhibitor; GuideToPharmacology)
EMAPTICAP PEGOL: CCL2 (TTD, TdgClinicalTrial)
CARLUMAB: CCL2 (inhibitor; ChEMBL, TTD)
GSK3050002: CCL20 (TTD)
RECOMBINANT ALPHA CHEMOKINE: CCL21 (NCI)
RECOMBINANT HUMAN MACROPHAGE INFLAMMATORY PROTEIN-1 BETA: CCL21 (NCI)
RECOMBINANT LYMPHOTOXIN BETA: CCL21 (NCI); CXCL8 (NCI)
CALDARET HYDRATE: CCL21 (TTD)
RECOMBINANT FRACTALKINE: CCL22 (NCI)
RECOMBINANT HUMAN 6CKINE: CCL22 (NCI)
NAGRESTIPEN: CCL3 (TTD)
NI-0701: CCL5 (TTD)
ACRIDINE: CCN2 (NCI)
RXI-109: CCN2 (TTD)
PAMREVLUMAB: CCN2 (inhibitor; ChEMBL, TdgClinicalTrial)
BRICICLIB: CCND1 (inhibitor; ChEMBL, TTD)
CDK INHIBITOR SNS-032: CCNE1 (CIViC)
MX-DNG1: CCNG1 (TdgClinicalTrial)
4'-CHLORO-[2,2'6',2']TERPYRIDINE: CCR1 (DTC)
AVE1701: CCR1 (TTD)
CCX-354: CCR1 (TTD)
CCL23: CCR1 (agonist; GuideToPharmacology)
CCL3: CCR1 (agonist; GuideToPharmacology); CCR5 (agonist; GuideToPharmacology)
AZD4818: CCR1 (inhibitor; ChEMBL)
BMS-817399: CCR1 (inhibitor; ChEMBL, GuideToPharmacology, TTD)
CCX354: CCR1 (inhibitor; ChEMBL, GuideToPharmacology, TTD, TdgClinicalTrial)
COMPOUND 2B-1 [PMID: 12614873]: CCR1 (inhibitor; GuideToPharmacology)
CP-481,715: CCR1 (inhibitor; GuideToPharmacology)
BX 471: CCR1 (inhibitor; GuideToPharmacology)
MLN-3897: CCR1 (inhibitor; GuideToPharmacology); CCR5 (inhibitor; GuideToPharmacology)
CCL27: CCR10 (agonist; GuideToPharmacology)
CCL28: CCR10 (agonist; GuideToPharmacology); CCR3 (agonist; GuideToPharmacology)
